TCF7L1 (transcription factor 7 like 1)
Homo sapiens, ChEA3 tissue library, retina

Content: genes co-expressed with the factor in samples of this tissue

Co-expressed genes (300):
P3H1, KIF26B, ACP6, MDK, ARSD, ASAP3, TPD52L1, HSD17B2, BMP4, SLC2A10, GAS2L1P2, TENT5C, ITIH5, FYB2, GXYLT2, TNFAIP8, CDX1, ARL15, GYG2, CCDC8, SMIM43, CALHM4, EMP2, CARNS1, TSPAN6,
SMO, RCN3, POGLUT2, KNOP1P5, ABRAXAS1, IL17RD, FBLN5, QPRT, UPK3B, TMTC1, MFAP2, CRELD1, BPIFB1, IDUA, KDELR1, DVL3, FBLN2, L3MBTL3, MMP11, FCGRT, RNF128, CLIC6, SLC6A20, C1QTNF6, CYTL1,
COL18A1, SYT17, FTLP14, HSPB3, TMEM117, ADAMTS7, ZBED3, MDFI, EMID1, PARD3B, EDA, PLXNB1, PTK7, IL17RE, KLHL30, H6PD, MMP24OS, LGALS3BP, GHR, WNT9A, AGPAT1, PHTF2, CTHRC1, ANGPTL2, ACTMAP,
POLR1D, RNASET2, SLC25A30, BCAM, NRP2, PRKX, PLXND1, GLI2, EMILIN3, NOTCH3, PANK1, DOK7, ADAMTS13, TCTN1, FKBP7, TMED3, NXN, DUSP7, NECTIN2, LIMD1, ARSA, RBM47, MEST, ODAM, DOK4,
AL513122.2, HYAL2, PDGFRB, CADM4, PPIB, N4BP2L1, COL6A1, SSR2, PPFIBP2, PLBD1, DNAJB11, TMEM164, ALKAL1, KLHDC10, FBN2, PRR5, ROR2, PIEZO2, SLC38A11, SLC7A8, MAN1C1, DUSP15, SMPDL3B, TRAF3IP2, GLB1L,
DBX2, ADAMTSL4, MAGED1, PLD3, ARL4A, TSPAN10, POU5F1B, HACD1, LAYN, GUCY2C, MYRF, MAN2B1, LRRC8C, CDH1, ADGRA2, SHISA5, HAND2, RASL11B, DIPK1A, SLC2A1, AC004980.8, PIGS, FOXP4, ZDHHC9, COL8A2,
IL21, SLC35G1, AKT2, XXYLT1, ELN, LHFPL6, GLB1, CEL, C1QTNF5, FAHD2A, PLTP, WIPI1, CLDN19, GPX7, CPQ, LEPROT, ZNF425, TBC1D1, SERPINB9, KCNG1, GGCX, PODNL1, CBY1, ADAM33, FZD8,
BMP6, PRRX1, SHC2, SLC30A10, REC8, TMEM132A, SSH3, BNC1, ANKRD6, CRISPLD1, TNNC1, RP11-231C14.4, KLHL31, SEMA4G, CNTN3, RFTN1, RBMS1, ART5, GLMP, NPAS2, ACCS, OSTC, PCDH7, UBQLNL, CTSV,
KREMEN1, IDH2, RPRM, MT-CO1, CAPN6, SRD5A3, SIDT2, TMEM88, WIPF1, OBSCN, TSPAN15, SLC36A1, EPHB3, GBGT1, POPDC1, SNAP23, TMEM91, TMEM72, G6PC3, SPNS2, CA9, SELENON, KLC3, FAM174B, PLAC9,
DHRS1, NID2, VGLL4, FUCA1, GALNT6, AP1G2, NRBP2, EFNA5, TSKU, ERBB2, CD164L2, ZFAND3, F2R, TMEM64, CBX3P7, SIL1, PDIA3, GULP1, RBM43, FZD4, GPAA1P2, PLOD1, LAMA2, FLT3, RP11-62H7.2,
FRMPD3, TMEM151A, CD276, CLEC19A, LHX2, RPL13AP17, ITPKB, NAGLU, PPIC, CXCL12, LGMN, OR51E2, SPARC, ARHGEF3, AQP1, NARF, LRRN1, PDPN, TSPYL3, GALNT18, TMEM150A, SHB, DAAM2, STXBP2, CPXM2,
CDO1, TRPC4, COL26A1, KAZN, BANF1P2, LEPROTL1, SLC67A1, PLEKHA4, SARDH, STK36, RP11-3K24.1, ABCC6, GAS2L1P1, ATF6B, TRAF5, TM6SF2, CFHR1, MITF, ASB12, ABCC10, LCN12, CRIPAK, GNG5, PDGFD, ZNF561
